Transcription factor: ZNF461 (zinc finger protein 461)
Species: Homo sapiens
Database: ChEA3 tissue library, heart
Content: genes co-expressed with the factor in samples of this tissue

Co-expressed genes (300):
DNAJC24, TSLIG2, MIER1, STRN3, MTM1, TRAPPC13, INTS8, PUS10, ZNF285, UPF2, ZNF234, ZNF143, GTPBP10, PRIMPOL, GDPD1, ZFP1, MAP4K3, LRRC34, CEP44, SLC10A7, THUMPD2, HBS1L, UTP15, UBR2, PEX3,
HEATR5B, ZFAND4, CSDE1, RABEP1, ALKBH8, RAD51C, PACRGL, SLC4A1AP, ZNF846, TCEANC, CDC27, TRAPPC8, FAM114A2, MYNN, NSMCE2, ZNF2, FSAF1, IFT74, COG2, RNASEH2B, ZNF45, IFT54, KLHDC1, ZNF222, FAM76B,
METTL4, NSL1, TDRD3, ZNF223, COP1, MIOS, ZNF182, B3GALNT2, ZFP69, ODR4, CCDC47, ZNF879, RBM34, CTD-2192J16.17, FRRS1, DCLRE1C, TTC13, IMPACT, CHURC1, COPS2, CDKN2AIP, AIMP1, CCDC62, KIN, BIVM-ERCC5,
UCHL5, RIOK2, DNAAF11, USP48, CHM, USP45, GLMN, ZNF233, GTF3C3, NEK5, VAMP4, BTBD8, ZNF510, TENT2, DCAF6, WASHC3, MAT2B, EEA1, CCDC158, RUNDC3B, ZNF221, DMC1, FSD1L, LEMD3, LTN1,
CYP7B1, SNAPC3, FBXO28, RUFY2, TANK, UFSP2, MRPS22, LCA5, FAM13B, MTIF2, TRMT1L, ZNF420, CEP19, CBLL1, TDRD7, SOS2, ELP3, PTCD3, FCRL1, CEP70, PPP1R21, AC084219.2, EAF2, ATRX, HELQ,
ZNF18, RBBP5, OTUD6B, RAD17, KLHL27, RSBN1, CSNK1G3, ZNF568, RECQL, MAP7D3, IL15, UBE2K, NT5C3A, FAM204A, COX18, PARN, AMN1, ENPP5, ENOX1, SLC30A9, ZNF570, MSL3, HCFC2, DNAJA2, OXNAD1,
NUDT6, MLH1, RAP1A, MBD2, ZFP14, NEK11, CATSPERT, SCFD1, RIT1, ZMYM6, ZNF224, DCAF10, NFKB1, NEMF, ZNF250, TXNRD3, ZNF235, SMC6, SNIP1, ZFP82, CRYZ, MFN1, ZNF654, ANKAR, ASB14,
TOR1AIP1, DDHD2, CCDC186, ZNF782, ACAD11, CWF19L2, RAB2A, BBS9, UBR1, LIMCH1, CFAP161, FBXL5, FAM13C, NEMP2, SLC25A3, RSPRY1, PLEKHA3, CMSS1, USP16, SNX4, AKAP7, NUP88, MRPS10, ETFDH, ZBTB14,
TRMT2B, DZANK1, KTN1, AGMO, TTC16, TDRD1, HSD17B12, SCAPER, NSMAF, PPWD1, ZMYND11, MUSK, MTRR, TMEM131L, TRUB1, PARP11, ZNF229, MSH3, INMT-MINDY4, SIRAL1, HDAC8, NUBPL, RNFT1, PFN4, TUBGCP5,
TTC12, DCTN4, TM9SF3, CHURC1-FNTB, WDR47, ZCWPW1, CAST, INTS9, WDR49, ZHX1-C8orf76, CCDC112, FAM149A, C1orf54, LMBRD2, LYG1, PARP6, USP25, ARFIP1, PLS1, EHF, CTD-2027I19.2, CEP112, IPO8, PNPLA4, MCF2,
ZNF597, TTC21A, UBA3, NUB1, CFAP36, ZFP91-CNTF, ZNF622, KIF5B, ZIM2, GEMIN5, SLC12A2, SOS1, TRNAU1AP, VPS36, ARNT, FRA10AC1, GNL3L, GCLC, QNG1, ECPAS, CRTAM, SLC15A1, USO1, MRPL47, CAPN14,
RNGTT, ZNF418, AQP7P3, ZNF569, RP11-468E2.4, KRABD1, SLC25A32, MBIP, ZNF354C, VWA3A, RWDD3, PIWIL4, VPS50, TAF2, STYX, OPTN, CLGN, CTR9, CEP290, PAN3, UBE3C, ZNF34, DNAJC16, POT1, ZKSCAN5
